Organism: Homo sapiens
Source: DGIdb

Targets (7):
- PRKCE (protein kinase C epsilon): PharmGKB
- CYP2D6 (cytochrome P450 family 2 subfamily D member 6 (gene/pseudogene)): FDA, PharmGKB
- BCHE (butyrylcholinesterase): NCI
- CHRNA7 (cholinergic receptor nicotinic alpha 7 subunit): PharmGKB
- BDNF (brain derived neurotrophic factor): NCI
- APOE (apolipoprotein E): PharmGKB
- ACHE (acetylcholinesterase (Yt blood group)): inhibitor; DTC, GuideToPharmacology, TEND, TTD, TdgClinicalTrial

Compound: DONEPEZIL
